Gene set: ZNF230 human tf ARCHS4 coexpression
Species: Homo sapiens
Database: Enrichr library ARCHS4 TFs Coexp
Set type: genes whose expression correlates most with the named gene across public RNA-seq samples
Resource: http://amp.pharm.mssm.edu/archs4

Genes (299):
ABHD17AP1, ABRAXAS1, AC110926.4, AC244489.1, ACTG1P11, ACTG1P14, ACTG1P2, ADAMTS7P4, ADGRD2, AL353898.1, AL354828.2, AL365202.1, AL691477.1, ALG11, ANKRD44, ANKS1B, AP006285.1, AP006285.2, APC, APOBEC3D, ARMH2, ARRDC3, ASB18, ASB3, ATP5F1EP2,
ATP5MGL, B3GALT1, BLCAP, BMS1P2, BNIP3P28, C12orf43, C1orf167, C1orf56, C2orf81, C2orf92, C5AR2, CA5B, CASP2, CATIP, CATSPER2P1, CATSPERG, CBX3P9, CCDC112, CCDC157, CCDC30, CCDC38, CCNB3P1, CCR6, CD226, CEACAM22P,
CENPC, CFAP97D1, CH17-472G23.2, CLK4, CNEP1R1, CNOT7, CRLF3, CTC-281F24.3, CTC-539A10.7, CTC-550B14.1, CTD-2290C23.1, CTD-2521M24.4, CTD-2542C24.2, CTD-2547L16.3, CTD-2554C21.2, DAAM1, DAZAP2, DDX5, DET1, DISC1, DNM1P46, EEF1A1P30, EMC4, ETF1P2, FAM120B,
FAM153CP, FBXO48, FLJ42102, FOXL2NB, FRG1GP, FRMPD3, GABRA2, GABRA3, GIMAP3P, GLIPR1L2, GLULP5, GMEB1, GPR82, GTF2IP7, GTF2IRD2, GYG2P1, H3-3B, H3-5, HAP1, HAUS3, HCAR1, HLA-L, HMGN2P18, HMGN2P46, HMGN2P6,
HMGXB4, HYKK, HYPK, IAH1, IKZF3, IL12RB1, ING3, INGX, INTS7, ISCA2, ITFG2, IZUMO2, KATNBL1P6, KB-1980E6.2, KCNG4, KIR3DX1, KLC3, KLRD1, LAX1, LDHAL6CP, LGSN, LINC00674, LRMDA, LYRM7, MAS1,
MBD5, MDS2, MEFV, METTL6, MPLKIP, MRPS17P1, MSH5, MTCO1P2, MTND4P30, MYO3B, NCMAP, NF1P9, NIM1K, NLRP12, NME6, NPIPA8, OLA1P3, OR7D2, OR7E14P, OR7E66P, OR8S1, OTOF, OTUD6A, P2RX5-TAX1BP3, PCDHB1,
PCDHB16, PCDHGA8, PCDHGB8P, PDE4C, PGBD4, PHYHD1, PIGBOS1, PIGP, PKD1L2, PLA2G4C, POLN, POLR2J2, PRDM7, PRELID1P1, PRKN, PSMD10P2, PSME2P2, PTGES3L, RBM48, RHOH, RIMKLB, RNF125, RNF168, RNF181, RP1-102E24.9,
RP1-228H13.1, RP1-76C18.1, RP11-107F6.4, RP11-111M22.2, RP11-112N19.2, RP11-140L24.3, RP11-166B2.1, RP11-177C12.4, RP11-17M15.2, RP11-217O12.1, RP11-244E17.1, RP11-267J23.1, RP11-274E7.2, RP11-286N22.8, RP11-288G3.4, RP11-307A17.2, RP11-310N16.1, RP11-333E13.4, RP11-366M4.1, RP11-419C5.2, RP11-44F14.1, RP11-483G21.3, RP11-484L7.2, RP11-515E23.1, RP11-52B19.10,
RP11-533K9.3, RP11-566K19.12, RP11-583F2.1, RP11-586D19.1, RP11-613M5.1, RP11-613M5.2, RP11-64K7.1, RP11-665C16.9, RP11-67P15.1, RP11-687F6.4, RP11-747H12.7, RP11-756P10.3, RP11-9D8.1, RP13-198D9.4, RP3-449O17.1, RP4-545C24.5, RP5-1000K24.2, RPL10P5, RPL21P10, RPL21P7, RPL23AP1, RPL31P33, RPL31P50, RPL35P1, RPL3P2,
RPL7P13, RPS14P8, S100PBP, SEPTIN14, SHMT1P1, SLC25A26, SLC30A2, SLIRP-OT1, SNTG1, SPATA17, SPATA6L, SPDYE21, SPECC1L-ADORA2A, SRARP, STAT4, THAP5, TIMM21, TMEM105, TMEM116, TMEM128, TMEM138, TMEM213, TPK1, TPTE2P2, TRAPPC2,
TRAT1, TRIM46, TRIM73, TRMT10B, TRNAU1AP, TSC22D3, TSEN2, TSLIG3C, TTC16, TTC22, TVP23C, UQCRHL, USHBP1, USP4, WNT9B, XAGE5, XKR9, XXBAC-BPG248L24.12, YWHABP2, YWHAQP5, ZBTB8B, ZDHHC15, ZFP14, ZFP82, ZMAT5,
ZMYM5, ZNF101, ZNF140, ZNF141, ZNF169, ZNF321P, ZNF333, ZNF345, ZNF382, ZNF430, ZNF570, ZNF627, ZNF665, ZNF674, ZNF677, ZNF684, ZNF713, ZNF716, ZNF726, ZNF737, ZNF829, ZNF880, ZNF891, ZNF969P
